Gene list: TG(18:1(9Z)/18:2(9Z,12Z)/20:0)[iso6]
Species: Homo sapiens
Database: Harmonizome dataset HMDB Metabolites of Enzymes
Link: http://www.hmdb.ca/metabolites/HMDB05459
Set type: metabolite
Association: protein-metabolite associations by manual literature curation
Measurement: association by literature curation

Genes (30):
- APOC2 (apolipoprotein C2)
- CEL (carboxyl ester lipase)
- CES1 (carboxylesterase 1)
- CPT1A (carnitine palmitoyltransferase 1A)
- CPT1B (carnitine palmitoyltransferase 1B)
- CPT2 (carnitine palmitoyltransferase 2)
- DGAT1 (diacylglycerol O-acyltransferase 1)
- DGAT2 (diacylglycerol O-acyltransferase 2)
- GPAT3 (glycerol-3-phosphate acyltransferase 3)
- LIPA (lipase A, lysosomal acid type)
- LIPC (lipase C, hepatic type)
- LIPE (lipase E, hormone sensitive type)
- LIPF (lipase F, gastric type)
- LIPG (lipase G, endothelial type)
- LPL (lipoprotein lipase)
- MGLL (monoglyceride lipase)
- MOGAT1 (monoacylglycerol O-acyltransferase 1)
- MOGAT2 (monoacylglycerol O-acyltransferase 2)
- MOGAT3 (monoacylglycerol O-acyltransferase 3)
- MTTP (microsomal triglyceride transfer protein)
- P4HB (prolyl 4-hydroxylase subunit beta)
- PLB1 (phospholipase B1)
- PLIN4 (perilipin 4)
- PNLIP (pancreatic lipase)
- PNLIPRP1 (pancreatic lipase related protein 1)
- PNLIPRP2 (pancreatic lipase related protein 2 (gene/pseudogene))
- PNLIPRP3 (pancreatic lipase related protein 3)
- PNPLA2 (patatin like domain 2, triacylglycerol lipase)
- PNPLA3 (patatin like domain 3, 1-acylglycerol-3-phosphate O-acyltransferase)
- PNPLA4 (patatin like domain 4, phospholipase and triacylglycerol lipase)
